microRNA set: adenylate cyclase binding
Species: Homo sapiens
Database: miEAA, miRPathDB GO Molecular function mature

microRNAs (7):
hsa-miR-1-3p, hsa-miR-6743-5p, hsa-let-7c-3p, hsa-miR-3680-3p, hsa-miR-1276, hsa-miR-583, hsa-miR-196b-5p
